GO term: demethylation
Species: Mus musculus
Database: Gene Ontology annotations
Description: The process of removing one or more methyl groups from a molecule.
Identifier: GO:0070988
Parent terms: is a metabolic process
Child terms with annotated genes: protein demethylation (1); oxidative demethylation (20)
Aspect: biological process
Evidence codes: IEA electronic annotation; ISO sequence orthology; ISS sequence or structural similarity

Genes annotated directly (3):
- Alkbh4 (alkB homolog 4, lysine demethylase): involved in, IEA
- Mmachc (methylmalonic aciduria cblC type, with homocystinuria): involved in, ISS; IEA; ISO
- Por (cytochrome p450 oxidoreductase): involved in, ISO; IEA

Further genes annotated to more specific terms (21):
Alkbh1, Alkbh7, Cyp1a2, Cyp2c40, Cyp2c54, Cyp2c65, Cyp2c66, Cyp2c67, Cyp2c68, Cyp2c69, Cyp2d22, Cyp3a11, Cyp3a13, Cyp3a16, Cyp3a25, Cyp3a41a, Cyp3a44, Cyp3a57, Cyp3a59, Jmjd6, Phf2
